# PMC4403042-emmm0007-0394-sd1.xlsx-Sheet1-UP In hFH-Atria

Organism: Homo sapiens
Source: Enrichr library Rummagene signatures
Set type: gene sets mined from supplementary tables of open-access papers
Resource: https://rummagene.com/

Labelled up (445):
ACTA2, ACTG2, ADAM10, ADAMTS1, ADAMTS8, ADGRG6, ADGRL2, ADM, ADORA1, AFF3, AHNAK2, AIF1L, AKR1C1, AKR1C2, AKR1C3, AKR1C4, ALCAM, ALDH1A1, ALDH1A2, ALPK2, ANGEL1, ANGPT1, ANK2, ANXA8, ANXA8L1,
APLP2, ARHGAP24, ARL5A, ARMH4, ARPC3, ART3, ASH2L, ATF3, ATP2A2, ATP6V1G2, AUTS2, B2M, BASP1, BCHE, BECN1, BEX1, BEX2, BEX4, BMPER, BMX, BNC1, BRD10, BRINP3, BTG1, BTG2,
C1QC, C1QTNF3, CA12, CACNA2D2, CALD1, CALU, CAMK1D, CAPN3, CAVIN2, CCN2, CDH10, CDH11, CDK14, CEBPB, CEMIP, CEMIP2, CEP83, CFB, CFH, CFI, CGN, CHPT1, CHRNA3, CITED2, CLDN15,
CLDN18, CLINT1, CLIP4, COL1A1, COL1A2, COL2A1, COL4A5, COL4A6, COL9A1, COLEC11, COLEC12, COLQ, CORIN, CPA4, CPXM2, CREB3L2, CSH1, CSH2, CSHL1, CTHRC1, CTXN1, CWC27, CXCL12, CYP26B1, CYP4X1,
DACT1, DAPK1, DAPK2, DAZAP2, DDIT4L, DDR1, DGKI, DHRS7C, DHRS9, DKK3, DNER, DSC2, DSG2, DSP, DUOXA2, DUSP1, DYNLT1, DYRK2, DYRK4, EFEMP1, EGR1, EIF1B, ELAPOR2, ELN, ENG,
EPHA4, EWSR1, EXT1, EYA2, F13A1, F5, FAM168B, FAM216B, FAT1, FBLN2, FBXO32, FDFT1, FEZ1, FILIP1L, FNDC1, FOS, FOSB, FOXC1, FRAS1, FREM1, FST, GABRB3, GADD45B, GADD45G, GAS1,
GATB, GATM, GEM, GET1, GFOD1, GH1, GH2, GJA5, GLS, GNA11, GNAO1, GNB3, GNB5, GOLM2, GPC4, GPR183, GPT2, GPX3, H2AC18, H2AC19, HAMP, HAND2, HEG1, HES6, HHATL,
HMCES, HNRNPM, HOXB2, HOXB6, HSPB8, HTR4, ICA1, ID1, ID2, ID3, IGFBP5, IGSF9, IK, IL33, IL6, INA, INMT, INPP1, ISL1, ITLN1, ITLN2, ITM2C, JAG1, JUN, JUND,
KBTBD8, KCMF1, KCNA5, KCNJ3, KCNN2, KCNT2, KCTD20, KDELR2, KIF5C, KLK11, KRT19, KRT8, LAMB2, LDB3, LEPR, LHPP, LRBA, LRRFIP2, LRRN2, LRRN3, LRRN4, MAB21L2, MACF1, MACROH2A1, MAGED1,
MAP4, MAPK4, MATN2, MB, MBP, MBTPS1, MCEMP1, ME1, MEDAG, MGP, MME, MMP15, MPP3, MRAP2, MSLN, MT1X, MT2A, MTHFR, MTPN, MTUS1, MYBPHL, MYH3, MYH6, MYL7, MYLK,
MYOM2, MYOT, MYRF, NEO1, NES, NFIA, NHERF1, NIN, NMNAT2, NOMO1, NOMO2, NOMO3, NPPA, NPPB, NPR3, NR2F1, NR2F2, NRTN, NSG1, NTM, NUCLEOLIN, NUDT7, NUPR1, OGN, OSR1,
P4HA2, PABPN1, PAM, PARM1, PATL2, PCMTD2, PCOLCE2, PDE4D, PDE8B, PDGFC, PDGFRA, PDLIM3, PGM5, PHOX2B, PIGP, PIM1, PITX2, PKDCC, PLCB1, PLCG2, PLEKHA6, PLEKHA7, PLLP, PLOD2, PLPP7,
PLTP, PNISR, POSTN, PPA2, PPP1R1A, PPP2R2B, PPP3CA, PRDX1, PRG4, PRKAG2, PRNP, PRPH, PRSS35, PTGFRN, PTGIS, PTGS1, PTGS2, PTH1R, PTPRF, RAB11FIP1, RAB33A, RABGAP1L, RAP1GAP, RASSF5, RBL2,
RDH10, RELN, RERE, RGS4, RHOU, RNF8, ROR2, RPAP3, RPS24, RSPO1, RTN1, RYK, RYR3, SAT1, SCD, SCG2, SCG5, SEC11C, SEC31A, SFRP1, SFRP4, SFRP5, SGCD, SH3GL3, SH3KBP1,
SHD, SLC22A17, SLC45A2, SLC5A12, SLC8A3, SLC9D1, SLCO2A1, SLF2, SLIT3, SLITRK3, SLN, SMAD6, SMAD7, SMARCD3, SMCO4, SMG7, SMOC1, SMS, SMTNL2, SNX25, SORCS1, SOSTDC1, SOX15, SPARCL1, SPATS2L,
SPIDR, SPINT2, SPOCK1, SPOCK2, SRP54, SSPN, SST, ST6GALNAC3, STAT3, STAT4, STEAP2, STMN2, SULF1, SULF2, SYNPO2L, SYT11, SYT4, TAC3, TAGLN, TAX1BP1, TBC1D7, TCEAL3, TCEAL5, TCEAL9, TECRL,
TENT5C, TGFBR2, TGM1, THBS3, TIPARP, TJP1, TMEM100, TMEM108, TMEM141, TMEM176A, TMEM263, TMTC1, TNC, TNFRSF21, TNFSF4, TNK2, TNMD, TNNT2, TNS3, TPR, TRIM55, TRIP6, TSC22D1, TSPAN7, TSTD1,
TTN, TUBB2B, UBL3, UCHL1, UFM1, ULK4, UPB1, UPF2, VAMP2, VASH1, VSNL1, VSTM2L, WASHC2A, WASHC2C, ZDHHC11, ZDHHC11B, ZEB2, ZFP36, ZNF385B, ZNF521

Study: PMC4403042
